absorption of visible light
Xenopus laevis, Gene Ontology annotations

The reception of a (visible light) photon by a cell, visible light being defined as having a wavelength within the range 380-780 nm.

Identifier: GO:0016038
Parent terms: is a light absorption
Aspect: biological process
Evidence codes: IDA direct assay; ISS sequence or structural similarity

Genes annotated directly (2):
- opn1lw.L (opsin 1 (cone pigments), long-wave-sensitive L homeolog): acts upstream of or within, IDA PMID:11545071
- rho.2.L (rhodopsin, gene 2 L homeolog): acts upstream of or within, ISS
